mitochondrial respiratory chain complex I assembly
Caenorhabditis elegans, Gene Ontology annotations

The aggregation, arrangement and bonding together of a set of components to form mitochondrial respiratory chain complex I.

Identifier: GO:0032981
Synonyms: mitochondrial complex I assembly; mitochondrial NADH dehydrogenase complex (ubiquinone) assembly
Parent terms: is a NADH dehydrogenase complex assembly; is a mitochondrial respiratory chain complex assembly
Aspect: biological process
Evidence codes: IBA biological aspect of ancestor; IEA electronic annotation; IMP mutant phenotype; ISS sequence or structural similarity

Genes annotated directly (6):
- C34E10.12 (CHCH domain-containing protein;CX9C domain-containing protein): involved in, IEA; IBA
- B0035.15 (uncharacterized protein): involved in, IEA; IBA
- nuaf-1 (putative complex I intermediate-associated protein 30, mitochondrial): involved in, IMP PMID:22387847; IBA
- nuaf-7 (Protein arginine methyltransferase NDUFAF7 homolog, mitochondrial): involved in, ISS; IBA
- Y38F2AR.3 (Complex I assembly factor TIMMDC1, mitochondrial): involved in, IEA
- nuaf-3 (NADH dehydrogenase): involved in, IMP PMID:22387847; IEA; IBA

Genes annotated directly: involved in, IBA (4):
- nuaf-5 (Arginine-hydroxylase NDUFAF5, mitochondrial)
- lpd-5 (NADH dehydrogenase)
- Y116A8C.30 (NADH dehydrogenase)
- coa-1 (Cytochrome Oxidase Assembly subunits)
